Organism: Homo sapiens
Source: KEA3, KinomeScan library
Content: kinases bound by a drug in KINOMEscan assays

Kinases bound (35):
KKCC1 CLK2 CSF1R CLK1 CSNK2A1 CSNK1A1 CSNK1A1L CDK5 RPS6KA3 CDK2 CSNK1E VRK2 CDK7 DSTYK ALK CSNK1G3 LTK MET CSNK1D HIPK1 MK09 PHKG2 MAPK15 HIPK4 TTK
PAK5 CLK3 STK16 PAK4 DYRK1B MAPK10 KC1G2 CLK4 DYRK1A RIOK2

Set: Seliciclib
